Organism: Homo sapiens
Source: Harmonizome dataset DisGeNET Gene-Disease Associations
Set type: disease
Association: gene-disease associations curated from genetic association studies
Measurement: genetic association by data aggregation from genome-wide association and other genetic association studies

Genes (114):
TLK2, TCF12, NDUFS2, GJB4, ECHS1, SNAP25, IDS, VPS37A, NDUFV1, RAB18, GLB1, FOXRED1, SOX11, ARID2, SOX9, CTSC, SOX3, EGFR, BCL2, COG7, GDNF, NDUFA2, NDUFV2, PDHA1, PET100,
ABCA5, HNRNPK, VEGFA, BMS1, CPOX, SETBP1, NDUFAF5, KCNJ11, NDUFS8, ARID1B, GATA4, NDUFA13, LTBP3, INSR, MED23, NDUFS1, SLC19A3, NDUFA10, GATA1, COX10, NDUFA12, NDUFAF2, TWIST2, BDNF, KMT2A,
PUF60, CYP21A2, TMEM94, BRD2, KCNK4, GNA14, AFP, CCND1, PTGDS, SMARCA4, BLM, UROS, SOX2, MTFMT, SFXN1, ARID1A, SDHA, KDR, NDUFS3, AKT2, COX15, ACACA, ABCC9, SMARCB1, NAGLU,
NUS1, NDUFAF3, BCS1L, HUWE1, SMC1A, TACO1, NDUFS4, STAU1, TRAIP, FGFR1, NDUFAF6, SLC29A3, SLC25A24, USP9X, NDUFA9, SURF1, TP53, LIPT1, NDUFS7, MDC1, SRD5A3, EFNA5, ABCC8, SMO, CD24,
IRF2BPL, NDUFB8, TRPS1, ASXL1, HPGDS, RNF125, STAR, BRCA1, COXFA4, CASP14, FGF13, MAN2B1, ERBB2, SCO2

Gene list: Hypertrichosis
Link: https://www.disgenet.org/browser/0/1/0/C0544852
